Organism: Homo sapiens
Source: ChEA3 tissue library, cervix
Content: genes co-expressed with the factor in samples of this tissue

Co-expressed genes (300):
SYP, ZNF566, YIPF4, FER1L5, INMT, C12orf60, C2orf92, ZNF487, ZNF573, MITD1, ATP6V0D2, ZNF829, PREX2, BCAS1, RP3-499B10.3, CFAP91, AC008132.13, SCIMP, ZNF429, SEPTIN7P2, DTWD2, IPO5P1, ZNF790, TMEM108, PRND,
FAM153CP, LRRD1, GBGT1, DZANK1, GCC2, ITIH5, DOCK8-AS1, ZNF761, RP11-586D19.1, DFFB, ZNF677, STARD10, CTB-134H23.3, DNAI4, DLEC1, FAM153A, KCNE3, SEPTIN14, KCNG4, BEND7, ZNF737, ZNF383, KIF27, MTFMT, RHBDL2,
CTD-3088G3.8, DEPDC4, ZNF567, MYB, ZNF778, ZNF273, MRPS31P5, DDX25, GALNT16, GTF2IRD2P1, ZNF345, CCDC192, TRIM69, SNAPC1, ZNF969P, UBE2Q2P2, C6orf141, FAM9C, RSU1P2, CA5B, ING5, TLCD3B, ZNF20, RP11-274B21.12, HMGN2P46,
BMS1P17, CPAMD8, AC005154.7, ZNF724, ACSM3, ENPP6, SPN, AGXT, B3GALT1, ST8SIA1, SENP7, NOS2P3, MALRD1, ZNF461, CCDC150, IKZF3, TBC1D27P, SHH, CTD-2331H12.8, PIWIL2, DNAH7, PPM1K, FREM2, PRSS3P3, COL9A1,
OR2A25, RP11-648O15.1, H3C6, RPSAP35, BCORP1, AS3MT, ZNF253, IQCN, GTF2H2C, SERPINA15P, KCNJ6, FAM166AP2, OR5B10P, ZNF91, RBMY2BP, GEMIN6, ADRA1A, AMD1P4, FAM151B, TNFSF14, LILRB5, IGLV3-24, LILRA6, ABHD1, FGD5,
RP5-1000K24.2, WDR93, NUP42, ERCC4, OR1D3P, ZNF552, RP11-849H4.2, GTF2IRD2, RAB40B, TMEM130, RP11-10F11.2, LSP1P3, OR5AC4P, OR5AK2, RP11-748L13.7, SIGLEC20P, TRAV28, USP9YP14, OR5AN2P, OR10Q2P, OR14K1, ZNF558, TRGVA, SPACA9, FNBP1P1,
GTF2IP12, XXBAC-BCX105G6.12, ZNF208, SLC19A3, MYOZ3, COQ10A, IGLC6, GATA3, ZNF107, OR5H7P, TLK2, ATXN1, ZNF439, DYNC2LI1, RP11-231P20.6, ANXA2R, SPATA19, RP11-507J18.1, SSTR2, PCDHGA8, CD34, RSPH3, ZNF595, GUSBP5, NUDT7,
ZNF875, ZNF554, RPL21P109, KRT23, AC145141.1, DDX50P1, SLC34A2, OR7E25P, HYCC2, HTR1A, ADCY2, TIAL1, RUNDC3A, SULT2A1, AC007040.11, ZNF583, SLC15A2, OTUD6A, BMP4, ZNF101, NSG1, RNF32, ZNF264, PRSS40A, ZNF788P,
CLCN3P1, PRSS27, SLC36A2, GP2, RP11-142C4.5, DGCR5, PANO1, FSD2, KCNMB2, UHRF2P1, TANGO2, PKD2L2, PLA2G15, DPPA3P3, DUSP28, MYL10, GFRA1, ZNF556, KANSL1L, CCDC28A-AS1, CFAP107, CTC-352P4.1, OR5BC1P, RP11-815I9.3, MCPH1,
ZNF765, BNIP3P37, ZNF726, ZIM3, OR5G3, ARL5C, ZNF432, ARHGEF38, ZNF250, PCDHA9, CFAP299, MPIG6B, GTPBP10, HLA-DPB2, ZFP30, PMCHL2, ZNF321P, CNTNAP2, TRAV8-5, SPPL2A, TCF23, PGCKA1, ZNF99, LY6G5C, RP4-710L4.2,
ZNF141, CCDC24, SLC25A34, GABRB3, ZNF543, SIAH1, MDM2, NEUROD6, ZC3H12D, ZNF8, SYT5, IRAK1BP1, GABPB2, SLC28A2, GSTT4, ZNF716, CATSPER2, FAM221A, PDE4C, CR1, OR5BB1P, PAPOLG, CTC-312O10.2, SNX29P2, MED28,
ZNF785, VXN, PADI4, MYOG, ANXA4, FRG1HP, MAST1, AP006285.1, AP006285.2, ZNF44, SLIRP-OT1, AF213884.1, ZNF174, TMSB15B, CMB9-22P13.1, RP11-502F1.2, PLA2G4D, CTD-2210A23.1, RAMP3, CYP2B6, PRSS3P2, MED28P8, PDE1B, RP11-542C16.2, SYTL2

Transcription factor: THAP9 (THAP domain containing 9)
